GO term: terminal web
Species: Bos taurus
Database: Gene Ontology annotations
Description: An actin-rich cytoskeletal network located beneath the microvilli of the apical plasma membrane of polarized epithelial cells. In addition to actin filaments, the terminal web may contain actin-binding proteins, myosin motor proteins, and intermediate filaments. The terminal web can function as a contractile structure that influences the spatial distribution of microvilli as well as the development and morphogenesis of tissues containing polarized epithelial cells.
Identifier: GO:1990357
Parent terms: is a cortical actin cytoskeleton
Aspect: cellular component
Evidence codes: IEA electronic annotation; ISS sequence or structural similarity

Genes annotated directly (3):
- ACTN1 (actinin alpha 1): located in, ISS
- KRT19 (keratin 19): located in, IEA
- PLS1 (plastin 1): located in, IEA
